Set: elf4
Species: Homo sapiens
Database: Harmonizome dataset GeneRIF Biological Term Annotations
Description: E74-like factor 4 (ets domain transcription factor). The protein encoded by this gene is a transcriptional activator that binds and activates the promoters of the CSF2, IL3, IL8, and PRF1 genes. The encoded protein is involved in natural killer cell development and function, innate immunity, and induction of cell cycle arrest in naive CD8+ cells. Two transcript variants encoding the same protein have been found for this gene.[provided by RefSeq, Jan 2010] (NCBI Entrez Gene Database, 2000)
Set type: biological term
Association: gene-biological term associations from literature-supported statements describing functions of genes
Measurement: association by literature curation

Genes (5):
CXCL8, ELF4, ERG, SUMO1, SUMO2
